GO term: positive regulation of protein localization to spindle pole body
Species: Sus scrofa
Database: Gene Ontology annotations
Description: Any process that activates or increases the frequency, rate or extent of protein localization to spindle pole body.
Identifier: GO:1902365
Synonyms: positive regulation of protein localisation to spindle pole body; up regulation of protein localisation to spindle pole body; up regulation of protein localization to spindle pole body; up-regulation of protein localisation to spindle pole body; up-regulation of protein localization to spindle pole body; upregulation of protein localisation to spindle pole body
Parent terms: is a regulation of protein localization to spindle pole body; is a positive regulation of protein localization
Regulates: positively regulates protein localization to spindle pole body
Aspect: biological process
Evidence codes: IBA biological aspect of ancestor; IEA electronic annotation

Genes annotated directly (1):
- NUMA1 (nuclear mitotic apparatus protein 1): involved in, IBA; IEA
